# PCSK1

Organism: Homo sapiens
Source: miEAA, miRTarBase mature

microRNAs (23):
hsa-miR-526a-5p, hsa-miR-520c-5p, hsa-miR-10b-3p, hsa-miR-26b-5p, hsa-miR-518f-5p, hsa-miR-892c-5p, hsa-miR-1185-2-3p, hsa-miR-498-5p, hsa-miR-4777-5p, hsa-miR-519a-5p, hsa-miR-3156-5p, hsa-miR-1179, hsa-miR-523-5p, hsa-miR-518e-5p, hsa-miR-1185-1-3p, hsa-miR-519c-5p, hsa-miR-3942-3p, hsa-miR-522-5p, hsa-miR-485-5p, hsa-miR-5100, hsa-miR-519b-5p, hsa-miR-518d-5p, hsa-miR-493-5p
